# GOBP_PROTEIN_LIPID_COMPLEX_ASSEMBLY

Organism: Mus musculus
Source: MSigDB 2026.2.Mm, GO biological process

protein-lipid complex assembly

Members (31):
- Abca1 (ATP-binding cassette, sub-family A member 1)
- Abca7 (ATP-binding cassette, sub-family A member 7)
- Acsl3 (acyl-CoA synthetase long-chain family member 3)
- Apoa1 (apolipoprotein A-I)
- Apoa2 (apolipoprotein A-II)
- Apoa4 (apolipoprotein A-IV)
- Apob (apolipoprotein B)
- Apoe (apolipoprotein E)
- Apom (apolipoprotein M)
- Arf1 (ARF GTPase 1)
- Bin1 (bridging integrator 1)
- Cd36 (CD36 molecule)
- Ces1d (carboxylesterase 1D)
- Ces1g (carboxylesterase 1G)
- Cideb (cell death-inducing DNA fragmentation factor, alpha subunit-like effector B)
- Dgat1 (diacylglycerol O-acyltransferase 1)
- Fabp1 (fatty acid binding protein 1, liver)
- Fabp2 (fatty acid binding protein 2, intestinal)
- Fech (ferrochelatase)
- Lcat (lecithin cholesterol acyltransferase)
- Lpcat3 (lysophosphatidylcholine acyltransferase 3)
- Mfsd2a (MFSD2 lysolipid transporter A, lysophospholipid)
- Mttp (microsomal triglyceride transfer protein)
- Nr1h2 (nuclear receptor subfamily 1, group H, member 2)
- Pcdhga3 (protocadherin gamma subfamily A, 3)
- Plagl2 (pleiomorphic adenoma gene-like 2)
- Ppia (peptidylprolyl isomerase A)
- Sh3gl2 (SH3-domain GRB2-like 2)
- Snx9 (sorting nexin 9)
- Soat1 (sterol O-acyltransferase 1)
- Soat2 (sterol O-acyltransferase 2)

Exact source: GO:0065005
